Disease: autosomal recessive progressive external ophthalmoplegia 1
Species: Rattus norvegicus
Database: Alliance of Genome Resources disease annotations
Description: A chronic progressive external ophthalmoplegia that has material basis in homozygous or compound heterozygous mutation in the POLG gene on chromosome 15q26.1.
Identifier: DOID:0111522
Synonyms: PEOB1; progressive external ophthalmoplegia with mitochondrial dna deletions, autosomal recessive 1
Parent terms: is a Progressive External Ophthalmoplegia with Mitochondrial DNA Deletions, Autosomal Recessive
Evidence codes: IEA electronic annotation

Associated genes (1):
- Polg (DNA polymerase gamma, catalytic subunit): implicated via orthology, IEA based on POLG (Hsa)
